microRNA set: Melanogenesis
Species: Gallus gallus
Database: miEAA, KEGG mature

microRNAs (6):
- gga-miR-130a-3p
- gga-miR-1467-5p
- gga-miR-1623
- gga-miR-1697
- gga-miR-2131-5p
- gga-miR-217-5p
